Organism: Homo sapiens
Source: KEA3, Cheng.PPI library
Content: binding partners compiled by Cheng and colleagues

Interacting proteins (131):
ABI1, ACP1, ADAM10, ADAM15, ARHGAP17, AXL, BCAR1, BCL3, CBL, CBLB, CCR5, CD2, CD247, CD28, CD38, CD3E, CD4, CD44, CD48, CD5, CD55, CD79A, CD79B, CD8A, CDC25C,
CDC42, CSF2RB, CSF3R, CSK, CSNK2B, CTLA4, CTNND1, CTNND2, CYP4F8, DAPP1, DEF6, DLG1, DOK1, DOK2, DOK3, ESR1, ESR2, FAM174A, FAS, FASLG, FCGR3A, G3BP1, GAB2, GRAP, HSP90AA1,
IFNAR1, IKBKG, IL2RB, ITK, JAK3, KHDRBS1, KIR2DL3, KIT, LAT, LAX1, LCP2, LIME1, LMBR1, MAPK1, MAPK3, MED25, MED28, MS4A1, MUC1, NEDD9, NFKBIA, NOTCH1, NR2F2, NR3C1, PAG1,
PAK2, PECAM1, PI4KA, PIK3CA, PIK3R1, PLCG1, PLCG2, PLD2, PRKACA, PRKCA, PRKCD, PRKCQ, PTK2, PTK2B, PTPN11, PTPN12, PTPN22, PTPN6, PTPRB, PTPRC, PTPRF, PTPRG, PTPRH, PTPRJ, PTPRK,
PTPRM, PTPRO, PTPRZ1, PXN, RAF1, RASA1, SH2B3, SH2D1A, SH2D2A, SH3BP2, SH3KBP1, SHC1, SIT1, SKAP1, SOS1, SQSTM1, STAT1, STAT3, STAT5A, SYK, THY1, TRAT1, TRPV4, TUB, UBE3A,
UHRF2, UNC119, VAV1, WAS, WASL, ZAP70

Kinase: LCK (LCK proto-oncogene, Src family tyrosine kinase)
